# BC030336

Organism: Mus musculus
Source: miEAA, miRTarBase mature

microRNAs (8):
- mmu-miR-329-3p
- mmu-miR-362-3p
- mmu-miR-466f-3p
- mmu-miR-466i-3p
- mmu-miR-466m-3p
- mmu-miR-466o-3p
- mmu-miR-467f
- mmu-miR-669f-3p
